microRNA set: negative regulation of sensory perception of pain (GO:1904057)
Species: Mus musculus
Database: miEAA, GO Annotations indirect mature

microRNAs (6):
mmu-let-7e-5p mmu-miR-27a-3p mmu-miR-301b-3p mmu-miR-421-3p mmu-miR-425-5p mmu-miR-466l-3p
